acetyl-CoA biosynthetic process from pyruvate (GO:0006086)
Homo sapiens, miEAA, GO Annotations indirect mature

microRNAs (85):
hsa-let-7b-5p hsa-miR-106a-5p hsa-miR-106b-5p hsa-miR-10b-5p hsa-miR-1260b hsa-miR-128-3p hsa-miR-1295b-3p hsa-miR-130b-5p hsa-miR-150-5p hsa-miR-15a-5p hsa-miR-16-5p hsa-miR-17-5p hsa-miR-181b-5p hsa-miR-181d-5p hsa-miR-186-3p hsa-miR-190a-3p hsa-miR-191-5p hsa-miR-193b-3p hsa-miR-204-3p hsa-miR-20a-5p hsa-miR-20b-5p hsa-miR-21-5p hsa-miR-216a-3p hsa-miR-22-3p hsa-miR-26b-5p
hsa-miR-27a-3p hsa-miR-27b-3p hsa-miR-29c-3p hsa-miR-302a-3p hsa-miR-302b-3p hsa-miR-302c-3p hsa-miR-302d-3p hsa-miR-302e hsa-miR-3148 hsa-miR-3153 hsa-miR-320a-3p hsa-miR-320e hsa-miR-326 hsa-miR-3674 hsa-miR-3681-3p hsa-miR-372-3p hsa-miR-373-3p hsa-miR-410-3p hsa-miR-4482-3p hsa-miR-4646-5p hsa-miR-4668-5p hsa-miR-4731-5p hsa-miR-4732-5p hsa-miR-4761-5p hsa-miR-498-5p
hsa-miR-5089-5p hsa-miR-512-3p hsa-miR-513a-5p hsa-miR-5192 hsa-miR-519d-3p hsa-miR-520a-3p hsa-miR-520b-3p hsa-miR-520c-3p hsa-miR-520d-3p hsa-miR-520e-3p hsa-miR-520g-3p hsa-miR-520h hsa-miR-526b-3p hsa-miR-556-5p hsa-miR-5589-5p hsa-miR-610 hsa-miR-615-3p hsa-miR-619-5p hsa-miR-627-3p hsa-miR-6506-5p hsa-miR-6731-5p hsa-miR-6733-5p hsa-miR-6739-5p hsa-miR-6747-3p hsa-miR-6752-3p
hsa-miR-6778-3p hsa-miR-6832-5p hsa-miR-6844 hsa-miR-7159-3p hsa-miR-8085 hsa-miR-877-3p hsa-miR-93-5p hsa-miR-96-3p hsa-miR-98-5p hsa-miR-99a-5p
